Organism: Homo sapiens
Source: Human Phenotype Ontology gene annotations

Genes with this phenotype in their diseases (27):
- ALG2 (ALG2 alpha-1,3/1,6-mannosyltransferase): congenital disorder of glycosylation, type Ii (OMIM:607906, 1/3)
- ASL (argininosuccinate lyase): Argininosuccinic aciduria (ORPHA:23, occasional)
- ETHE1 (ETHE1 persulfide dioxygenase): ethylmalonic encephalopathy (OMIM:602473, 1/2)
- GFAP (glial fibrillary acidic protein): Alexander disease type I (ORPHA:363717, very frequent)
- IARS2 (isoleucyl-tRNA synthetase 2, mitochondrial): Leigh syndrome (ORPHA:506, frequent)
- LRPPRC (leucine rich pentatricopeptide repeat containing): Congenital lactic acidosis, Saguenay-Lac-Saint-Jean type (ORPHA:70472, frequent)
- MT-ATP6 (mitochondrially encoded ATP synthase 6): Mitochondrial DNA-associated Leigh syndrome (ORPHA:255210, frequent)
- MT-ND1 (mitochondrially encoded NADH dehydrogenase 1): Mitochondrial DNA-associated Leigh syndrome (ORPHA:255210, frequent)
- MT-ND2 (mitochondrially encoded NADH dehydrogenase 2): Mitochondrial DNA-associated Leigh syndrome (ORPHA:255210, frequent)
- MT-ND3 (mitochondrially encoded NADH dehydrogenase 3): Mitochondrial DNA-associated Leigh syndrome (ORPHA:255210, frequent)
- MT-ND4 (mitochondrially encoded NADH dehydrogenase 4): Mitochondrial DNA-associated Leigh syndrome (ORPHA:255210, frequent)
- MT-ND5 (mitochondrially encoded NADH dehydrogenase 5): Mitochondrial DNA-associated Leigh syndrome (ORPHA:255210, frequent)
- MT-ND6 (mitochondrially encoded NADH dehydrogenase 6): Mitochondrial DNA-associated Leigh syndrome (ORPHA:255210, frequent)
- MT-TK (mitochondrially encoded tRNA lysine): Mitochondrial DNA-associated Leigh syndrome (ORPHA:255210, frequent)
- MT-TL1 (mitochondrially encoded tRNA leucine 1 (UUA/G)): Mitochondrial DNA-associated Leigh syndrome (ORPHA:255210, frequent)
- MT-TV (mitochondrially encoded tRNA valine): Mitochondrial DNA-associated Leigh syndrome (ORPHA:255210, frequent)
- MT-TW (mitochondrially encoded tRNA tryptophan): Mitochondrial DNA-associated Leigh syndrome (ORPHA:255210, frequent)
- NDUFS1 (NADH:ubiquinone oxidoreductase core subunit S1): mitochondrial complex I deficiency, nuclear type 5 (OMIM:618226, 1/3)
- NDUFS4 (NADH:ubiquinone oxidoreductase subunit S4): mitochondrial complex I deficiency, nuclear type 1 (OMIM:252010, 1/2)
- NOTCH3 (notch receptor 3): autosomal recessive cerebral arteriopathy with subcortical infarcts and leukoencephalopathy 1 (OMIM:621295, 1/1)
- PDHA1 (pyruvate dehydrogenase E1 subunit alpha 1): pyruvate dehydrogenase E1-alpha deficiency (OMIM:312170, 1/1)
- PDSS2 (decaprenyl diphosphate synthase subunit 2): coenzyme Q10 deficiency, primary, 3 (OMIM:614652, 1/1)
- PRNP (prion protein (Kanno blood group)): Inherited Creutzfeldt-Jakob disease (ORPHA:282166, frequent)
- SCO2 (synthesis of cytochrome C oxidase 2): cardioencephalomyopathy, fatal infantile, due to cytochrome c oxidase deficiency 1 (OMIM:604377, 1/1)
- SPG11 (SPG11 vesicle trafficking associated, spatacsin): Autosomal recessive spastic paraplegia type 11 (ORPHA:2822, occasional)
- SUCLG1 (succinate-CoA ligase GDP/ADP-forming subunit alpha): mitochondrial DNA depletion syndrome 9 (OMIM:245400, 1/2)
- TACO1 (translational activator of cytochrome c oxidase I): mitochondrial complex IV deficiency, nuclear type 8 (OMIM:619052, 3/3)

Further genes annotated to more specific terms (2):
MECR, PDE10A

Phenotype: Focal T2 hyperintense basal ganglia lesion
A lighter than expected T2 signal on magnetic resonance imaging (MRI) of the basal ganglia. This term refers to a localized hyperintensity affecting a particular region of the basal ganglia.
Identifier: HP:0007183
Parent terms: is a Abnormal basal ganglia MRI signal intensity
Child terms with annotated genes: Striatal T2 hyperintensity (2)
